Organism: Homo sapiens
Source: Rat Genome Database disease ontology annotations
Evidence codes: IAGP association of genotype and phenotype

Genes annotated directly (1):
- MRPL49 (mitochondrial ribosomal protein L49): IAGP from ClinVar; IAGP from OMIM; IAGP from ClinVar PMID:25741868

Disease: combined oxidative phosphorylation deficiency 60
A combined oxidative phosphorylation deficiency characterized by a complex variable mitochondrial phenotype with sensorineural hearing loss, primary ovarian insufficiency, leukodystrophy, retinopathy, and impaired intellectual development and that has material basis in homozygous or compound heterozygous mutation in the MRPL49 gene on chromosome 11q13.1.
Identifier: DOID:0061404
Synonyms: COXPD60
Parent terms: is a autosomal recessive disease; is a combined oxidative phosphorylation deficiency
